autosomal recessive intellectual developmental disorder 48
Rattus norvegicus, Rat Genome Database disease ontology annotations

An autosomal recessive intellectual developmental disorder that has material basis in homozygous mutation in the SLC6A17 gene on chromosome 1p13.

Identifier: DOID:0081212
Synonyms: mental retardation, autosomal recessive 48; MRT48; PROGRESSIVE ESSENTIAL TREMOR-SPEECH IMPAIRMENT-FACIAL DYSMORPHISM-INTELLECTUAL DISABILITY-ABNORMAL BEHAVIOR SYNDROME; SLC6A17-RELATED CONDITION
Parent terms: is a autosomal recessive intellectual developmental disorder
Evidence codes: ISO sequence orthology

Genes annotated directly (2):
- Elp2 (elongator acetyltransferase complex subunit 2): ISO from ClinVar PMID:25741868
- Slc6a17 (solute carrier family 6 member 17): ISO from OMIM; ISO from ClinVar PMID:25741868
